Organism: Caenorhabditis elegans
Source: Gene Ontology annotations
Aspect: biological process
Evidence codes: IBA biological aspect of ancestor

Genes annotated directly (1):
- daz-1 (DAZ protein 1): involved in, IBA

GO term: 3'-UTR-mediated mRNA stabilization
An mRNA stabilization process in which one or more RNA-binding proteins associate with the 3'-untranslated region (UTR) of an mRNA.
Identifier: GO:0070935
Synonyms: 3'-untranslated region-mediated mRNA stabilization
Parent terms: is a mRNA stabilization
